Organism: Homo sapiens
Source: DrugCentral

Targets (4):
- CHRM2 (cholinergic receptor muscarinic 2): pKi 7.23; gpcr
- CHRM4 (cholinergic receptor muscarinic 4): pKi 5.8; gpcr
- CHRM1 (cholinergic receptor muscarinic 1): pKi 7.638; gpcr
- CHRM3 (cholinergic receptor muscarinic 3): agonist; mechanism of action; gpcr

Compound: methacholine
